mast cells, small intestine
Homo sapiens, Human Reference Atlas ASCT+B tables

Located in: Lamina propria/Gut associated lymphoid tissue (GALT)
Organ: small intestine

Protein markers (2):
KIT, MCT
